Gene list: ZNF667
Species: Homo sapiens
Database: Harmonizome dataset JASPAR Predicted Human Transcription Factor Targets 2025
Description: zinc finger protein 667.  (NCBI Entrez Gene Database, 63934)
Link: https://ncbi.nlm.nih.gov/gene/63934
Set type: transcription factor
Association: target gene-transcription factor associations predicted using known transcription factor binding site motifs
Measurement: association by computational motif search

Genes (2027):
H3C7, H4C15, SLC39A13-AS1, GALP, NANOS3, PALLD, SLPI, SPDYE8, H2BC4, ZNF547, TARP, GLYAT, SPRR2D, GUCA1ANB-GUCA1A, ECRG4, CD200R1, UFM1, TSLP, TRAFD1, OPN1MW3, RPRD1B, PLEKHM2, LEPROT, MPZ, VCL,
PSD4, ALG10B, CORO7-PAM16, RGL4, MTFP1, SPAAR, OR2H2, DNAI3, SOAT2, EIF5AL1, PRPF38B, CT45A10, ENTHD1, IL12RB2, SLC16A9, MYH8, SLC51B, TCN1, ZNF835, RPL34, TRMT44, CT45A8, NAA30, HTR3C, TCEAL7,
PRXL2A, SLC23A1, CYLC2, IDS, GTPBP6, SLC25A15, TTI1, TMEM252, BPIFB2, MRPL37, ARPC4-TTLL3, AOX1, UGT2B4, PRR23D2, CD163L1, ADH6, EPX, H1-4, NLRP2, SLC7A8, FMO4, RRP7A, INSL4, RNASE3, TRAF3IP2,
NLGN4X, MMP12, TRIM64B, UTY, DEFB106A, MARCO, MRFAP1, RBM33-DT, ABCA5, PRAMEF19, PRAMEF18, MS4A15, S1PR4, PNISR, TBX10, SMIM24, GGA2, CPB1, CGGBP1, KLC3, PDGFRA, PRNP, PRRT1, CHST5, RAP1A,
GPR88, STK17A, ZBTB35, PITRM1, PLA2G4E, FUBP3, DCLRE1B, LCE1B, RAB9B, ADD3, ENOX2, ANKRD66, LIPH, CROCC2, UBP1, SEMA4B, GLT6D1, PMPCB, ZNF879, MAP1LC3B2, TMEM238L, ABCA4, CDH9, OR6K3, KAT8,
SPATA46, DIDO1, REXO2, TEX13C, OIT3, CENPW, FANCM, MRGPRD, SLC3A2, OR2AG1, CFI, OR13C2, RFLNB, GPRC6A, MANBAL, LHX8, FIBIN, KYNU, GPX5, GTF3C6, SPANXB1, CTSW, POM121L2, ENDOV, PTRH2,
TMEM40, CREB3L1, SRFBP1, EDAR, KRT9, MKRN2OS, NRSN2, MYCBP2, KCNK16, NIT2, POF1B, NUDT12, NCOA3, POLR1B, ERBB2, PYDC2, OTX2, CWC27, HNMT, ITCH, ALPK2, CCDC154, RTL1, MTF2, PPP2R2B,
PAK4, APOBEC4, TUBAL3, OR11G2, KCNH8, OR51B6, ENAM, PRDX1, ZDHHC11B, LRIG2, SLC37A3, KRTAP12-2, PRPF38A, GEMIN7, OR4F17, C1QTNF2, TLR10, NFASC, CDH19, PGAP1, P2RY8, FAM167A, SLC35E4, NPSR1, CACNG5,
EIF3D, ENPP6, ZNF235, GYG1, SYT12, ZBTB22, CCNB1IP1, SUB1, ZFP57, CFAP44, SDE2, FAM81B, DNAJC5B, FOXP3, CEP20, TCF7, ARSH, MMS22L, PBOV1, IGFN1, H3C13, PARVA, PYY, NAGS, HRH4,
OR4C12, ARMC2, MMP26, B3GALT6, RNASE2, TMOD1, ZSCAN5A, ZNF556, SMAP2, PARVB, NRXN3, G3BP2, COG4, AKR1C4, CNOT8, CCR5AS, HSPA1A, HSPA1L, SPINT4, KIN, ATP5F1C, S100A9, GRHL3, AGXT2, FGF7,
REEP2, GSTO1, EGFL7, FAM156A, CSF2, PDE4A, SERPINA10, UGT2B17, ABCD2, OSTN, HNF1A, TBC1D28, DAW1, MDFIC2, KANSL3, FER1L5, PYDC1, TMEM8B, FYTTD1, RNF141, ROCK2, CHRFAM7A, VNN1, PIGO, TNR,
MVK, GLB1L3, RGPD1, AKAP14, PARP10, CT47C1, MCAT, KRTAP2-2, SULT1C4, LIN9, RBMS3, POLG2, DBNDD2, CERS4, STOML3, RIT2, LAMTOR4, TMEM178A, SLC49A4, PAX6, FERMT2, ZNF135, BCL2L1, TAS2R40, RNASE6,
LAS1L, ITGB5, TBC1D8, CNOT11, MYLK3, PRPS1L1, DBF4B, MMRN1, ZDHHC22, TACO1, IFT172, RBAK-RBAKDN, SLC4A2, SLFN12, RPSA, HRNR, PORCN, PRSS48, OR9K2, OSGIN2, MRPL30, CAMKV, SLC25A21, SLAMF6, EFCAB5,
BLVRA, ARHGEF40, ZNF718, BCAS2, PHACTR1, LHB, TBC1D3I, SLC25A2, LINC02560, ADTRP, C1QTNF5, VWA5B2, PGCKA1, GSTK1, IPO11, KRT33A, FAM110A, RAB33B, YKT6, TCEAL6, ADH1C, TSHZ2, USO1, MTMR9, GSTA1,
UQCC2, GHRL, ABCC3, PDE4C, PDE6G, FLG2, SPINK7, ACKR4, COQ3, NANOS1, AREG, ELMO2, NCF2, KCTD11, B3GALT5, PDPK1, CLEC4D, ZNF880, LPP, OR52I1, OR2AP1, IL17F, LCE1F, SP8, RNF138,
LRRC66, LILRB1, TGFBR1, MMACHC, SGCD, ARL13B, ICAM2, SLC28A1, ATP5MJ, MYL4, SLC9C1, TP53RK, ETDC, KRTAP10-11, TMEM165, IER3, CCT8L2, MTRF1L, ACTG2, ATP2C1, RERGL, UGT2A3, SPATS2L, MBD4, HLA-DQB2,
TACC1, NFIB, GPATCH2L, NUDT10, CA12, RNASE10, ZNF217, DCX, TRPM3, ICMT, PPIAL4E, ZFP2, STK32B, PABPC1L, EIF3E, EMC2, CHRNA2, TSPAN6, STAT4, FAM3C, UBD, WDR24, DNAJC10, NME5, TBL1XR1,
TIMM22, MINDY4, SPDYE11, SPDYE12, CCL8, MRRF, TMEM247, PPIL2, UBOX5, FASTKD5, OR10K2, IPO5, CEP152, TRIM51G, UBE3D, ABHD5, PDE6C, IRAG2, SLC27A5, THOP1, NAIP, ARHGAP24, OR1D5, SLC17A8, AGAP5,
ZC3H11C, NFYC, RYBP, PXDNL, CFAP299, SLC4A3, RPL35A, ZNF226, GALNT3, ZNF551, CHGA, ETNK2, CSDE1, ECD, STXBP1, OR3A3, VPREB1, FFAR2, PABPC3, CFAP100, LY6G6F, H2AC11, IREB2, SPPL2C, SPAG8,
C1QB, SEC61A1, RTP4, NSFL1C, MBD5, COX16, POLR1E, PPARGC1A, KRTAP10-10, SLC45A2, PNKD, SEPTIN8, PPME1, KARS1, UFSP2, CRY2, CFAP96, RIPK2, OR5D3, DEFA4, FBN2, CCR5, NFKB1, SPAM1, CHRM5,
PHB1, PNLIPRP3, ALOXE3, IGFL1, NGEF, CCDC172, ZNF570, ANAPC5, CEBPZOS, VPS72, TSPAN7, CT45A7, TBCEL, LINC02854, RPL37A, SGPP2, EFTUD2, AGAP3, FCRL6, MKRN3, TTR, SPRR4, SOX30, PAFAH1B1, ZNF234,
RBBP8, AQP6, CCDC146, TRIM38, ARHGEF6, ALDH6A1, PRLHR, KNDC1, CEP15, CYP1B1, RABGAP1L, HOXD11, SCAF1, VDAC2, TENT2, SPANXA2, CYP4F2, SSU72L6, CEACAM21, LHFPL2, ETF1, FOXO3B, PM20D2, CSNK2A3, PARD3B,
SERINC5, GPHB5, OR13C9, MMAA, CFAP36, TXK, CFAP418, FOXQ1, RAMACL, RBL1, ERCC6, STK38L, PA2G4, CCDC169-SOHLH2, LRRC37A2, RHOQ, SPNS1, MDM4, ZACN, KDM3A, GPHN, SNRNP48, UBC, LRPPRC, CIBAR1,
PRPF18, ITM2B, UBA1, ABHD18, MGAT5, TCF7L2, GTF2H2C, KRTAP5-7, SPATA45, GCC1, OR2C1, KLK10, ATAD1, OR51E2, OR51C1, ZNF705B, GRID2, TACR1, SRC, LRFN3, CCDC82, NDUFC2, ITPR1, ELOF1, TBC1D3G,
DUT-AS1, GPR52, IGFBP5, DIAPH3, GPR68, EIF3C, EDDM3A, MOGAT2, VPS41, CD207, SAMD7, FCRL3, PHF24, BTNL2, CARNMT1, MAP3K13, ADAM18, DDX3Y, ACTG1, SERPINC1, PM20D1, LANCL1, ADGRE5, PXK, RNF187,
HSPB7, ASMT, ADIPOR2, ABCB11, SPATA9, COASY, CCDC200, MYOF, PDRG1, KRT222, SFTPA2, NT5C1B-RDH14, CRLF2, CATSPERB, WNT2, RIPPLY1, OR52N4, DNAJC12, TOM1, PDIA3, MAPK6, NPIPB7, ERCC6L2, PPIAP39, LRCH4,
FREM2, SKA3, MRPL57, KRABD5, CEL, CCL1, PCDHGA12, BBIP1, GEN1, TFEC, FYCO1, CCNYL1B, PLAU, IL17RC, SPON2, PTX3, MITF, CABYR, COL16A1, SNTB1, FIGNL1, ITIH6, P2RY12, TTC36, ZFAND6,
ZDHHC1, ERBIN, PTMS, TEX14, ZNF518A, IGBP1C, VPS39, ATAT1, DUSP12, PPL, TRIM75, TAAR2, DRAXIN, OR52A5, LPXN, DIO3, SUGCT, MPLKIP, SLC34A3, RSPH10B2, GPR107, SH3D19, OR11H6, SNRPA, EPSTI1,
HSPA2, PLEKHG4, OR8J1, STAT2, TMEM236, FRMPD2, ANTXRL, WNK1, ZNF300, PDZD2, NSDHL, HNRNPC, ACSS3, TMEM186, PRPF31, TFPT, SLN, FTSJ1, OR51D1, OR1S1, SMIM43, PSMA7, ALDH1L1, C2CD4A, PCF11,
EPC1, FCER1G, LCE3B, ASDURF, RNASE9, KCNF1, SHMT1, SYTL5, CD82, RCN1, WFDC1, LRP6, ADRM1, TADA3, ODF2L, EIF3H, WDR73, SELENOP, ADCY10, CDC6, GPRC5B, RAB11A, SLC38A1, HSD17B12, MIA3,
DMAP1, SEZ6, MEAF6, CCDC152, MAT2B, ANKLE1, H3Y2, FAHD2B, SCYL1, AKR1C1, CFAP70, FAM43A, COL21A1, IL1RAP, TSEN2, MPHOSPH8, LGALS3, SPOCD1, RAPGEF6, METTL14, HTR2B, UQCC4, MAP2K1, TIPIN, ZNF451,
ZNF354B, RBBP9, KRTAP21-2, EI24, TMEM74, PIK3C3, RTN4, ACRBP, EFNB1, TAS2R38, APOA1, ACRV1, MB21D2, CCDC148, CDYL, LIG4, ABHD13, PRIM2, LDB3, TC2N, DEK, SLC35B1, CIMIP2A, TUBB, BMP10,
SPACA7, RNF13, COX7A2L, NBAS, BMPR1A, OR2B8, CFAP20, CCR8, FA2H, OR5H14, RALYL, LAMB3, OR4K3, RFT1, TMIGD1, NDRG3, NDUFAB1, NNAT, ASCL4, DEFB112, HAS3, CPT1B, HERPUD2, PPP5C, ADGRG5,
CMTM1, PDE1A, SLC13A4, SNRNP27, KIT, SRCAP, MDH1, MIB2, SBF2, HLA-DRB5, CACNG6, GATA4, SLC13A3, LY6G5B, MTHFD2, KRTAP19-8, CATSPERD, HTR3B, NSG2, BEND4, DCTN1, AICDA, KRTAP12-3, MINAR2, ZNF772,
PLEKHA1, FAM229B, TUBE1, FRS2, CENPE, TRUB1, INSIG2, ZNF282, AMT, NR0B2, GABARAP, MMAB, ACTL8, KHDRBS3, TAOK1, CD200, RGS5, MRPS14, CSTB, ATP4A, TMEM52B, TSPO2, TP53BP1, GFRA1, METAP1,
ATG2A, OR6B1, BRMS1L, CUZD1, ECHDC3, ABCC9, TAS1R2, NBDY, ACOT11, DPF3, SRSF1, COPS7A, THOC1, RELB, MEIOSIN, SLC12A2, NCAPG, LILRB2, POLR2H, COL19A1, CRTC1, GSDMC, NDUFC2-KCTD14, GIMAP4, AGA-DT,
ARHGAP11A-SCG5, OXR1, ARID5B, RAB10, VPREB3, LUM, PLIN2, RRN3, EPPIN, EPPIN-WFDC6, MYL5, TNFRSF17, DDX56, APOBEC3D, OTOR, MAGEB1, GPNMB, FGF19, TMEM138, BRD8, KIF20A, SPDYE16, ARHGEF26, CCL20, PHLDB3,
CHD9, MTO1, SLC24A1, NOBOX, CLYBL, TNFRSF18, GARRE1, MARK2, MMP15, GIMAP8, DCAF11, HNRNPA1L2, SLAIN1, OR10S1, UGT2B15, OR5H1, CPXCR1, CHMP4B, YIPF6, ZNF417, GSTA2, TRMU, GBA3, TRPV2, SARS1,
B3GLCT, SART3, TRIP4, PCLAF, HOXA10, HOXA10-HOXA9, IL34, OR6F1, LIPG, GDAP1L1, FAM13C, SIRPD, ZNF557, MBD3L3, SMIM10L2B, ARHGDIG, C1QTNF9, ARHGAP11B, TTC28, ZNF177, SMARCA2, MRPL15, AP4S1, SDC2, ZNF143,
DPP4, FRZB, GJB4, RNF11, WFIKKN2, SMYD5, MRPL55, TEKT4, ARHGAP42, CLIC5, DISP3, ULK4, SURF2, MID1IP1, NAV1, PPIF, PHF11, MTRFR, PROS1, OSBP2, DAB2IP, DCBLD1, OR51I1, UGT1A7, MINDY2,
SLC22A8, PKN1, PTP4A1, SLC9B1, ACACB, LDLRAD4, RAVER1, SUMF1, SEC14L2, GLIPR1, POSTN, LCE7A, MLF2, FOXR2, FAM170A, FGGY, SLC17A1, ANKRD44, KRT73, MVB12A, BST2, HSP90AB1, C1QTNF4, RPGRIP1, TRPM1,
NXPE4, ARL11, TRIM13, LRRTM3, GOSR1, SPMIP6, POLRMT, HDDC2, TAS2R4, CDC40, TSPAN5, NQO2, TCHHL1, SLC47A2, SPACA4, PIAS3, SAA2, ARL9, PTGR1, SCD, CD300LG, NAMPT, OR52E6, HR, TPD52,
NBPF10, JADE1, ADGRE2, FAM135A, KIAA1958, CNKSR3, DPY30, TMCC2, SIGLECL1, RETN, F12, CD36, DGAT2, ERVV-2, SCNN1D, FRRS1, OR6C3, RRAD, ZNF831, PSMA8, KCNRG, SSMEM1, ZBBX, FGF10, OR10C1,
LRP5, ADGRF4, LTBP4, TBCA, TBL1X, REG4, TAF8, RHEBL1, MYOZ3, PCDHB11, ADAM9, TM2D2, HSD17B13, NFU1, ZCCHC7, MGST1, APOD, AOAH, MOCS3, SLC67A1, PCDH18, SPRR2F, ATP6V0D2, ZDBF2, RASL12,
KBTBD13, SSH2, SMIM9, ELAVL2, PSAT1, SPAG16, DNAJA3, WASHC2A, IKBKG, ATP1A4, CC2D2B, SMARCAD1, BCL2L2-PABPN1, MLPH, FPGT-TNNI3K, GPC3, APOF, SPATA32, TMSB10, ERLN, RGSL1, FOLR2, CPXM2, CLIC2, SPRR2G,
SLITRK1, ZBTB48, ZNF485, SLC6A4, LCAT, NUP205, OPN3, CR1L, YTHDC2, SPHKAP, ZNF268, RAB19, KCNC4, NEU3, ARR3, DPPA2, RTCA, KRT82, GUCY1B1, SHCBP1, RDH12, FKBP9, POU6F2, TIGIT, CIZ1,
ARPC2, GMPR, H2AC4, HADHB, TLX3, PPP2R5B, CDY1, CUTC, OR6X1, KRTAP19-2, DMRTC1, ALPP, DRD5, EIF4E1B, SNCB, RNF32, IL17B, KIAA1671, DDX53, HACD3, ZNF221, MAP3K7CL, GNAI1, CASQ2, CNKSR1,
MRLN, ZFYVE16, PCDHGA7, RPUSD2, NOTO, PAX4, OR2K2, FOXN1, FAM50B, MARVELD1, TAB3, GPR15, SDHAF4, RTCB, FUT1, OR10G6, LRRTM2, FGF21, SPINK2, ZNF66, FFAR3, MAP9, SYNJ2BP-COX16, TRIML1, JPT1,
CALHM5, DMRT2, MICAL1, SPDYE17, ASF1A, PIGR, ECM1, KRT27, CHCHD5, MX1, SCUBE2, MICAL2, BBS1, INS-IGF2, INS, HLA-A, RNASE7, RRAS, ST3GAL5, ABHD17B, GEMIN8, OR1N2, ZFTA, OR5T1, RGPD8,
ENO4, FBXO45, ERAP2, CLCF1, SLC5A2, CDH15, WNT2B, LIPT2-AS1, CECR2, MOGAT1, CTSL, NUTM1, ZMYM6, GBA2, ITGAL, MAGEC1, EWSR1, FHAD1, PXMP2, PHF3, OR6N2, MGLL, BBS10, DORIP1, UCN3,
PDE6D, LRRC47, PSG8, SCGB1D4, SUZ12, ATP5MG, PRCP, NME9, P2RY6, ZHX2, INO80C, PATE4, NYAP2, OR6C70, ZNF260, ATG10, TPST2, JADE2, RIMKLB, CST9L, SRRM4, LANCL3, SLC35D2, ZMYM1, ZNF57,
OR5K2, MRPS11, CDC5L, MRPL46, SLC28A2, DYNLT5, OR56B4, CSTF2T, SEPTIN3, DEFB4A, GABRP, KBTBD2, SLC1A4, CTIF, NECAB1, PAF1, SEPTIN10, GRK7, FCMR, STMN4, GAPT, RBM18, PCDHGA1, RBMY1D, CYP26A1,
CETN1, HOXD12, TGIF2, TMEM167B, RPGR, TAF11L7, TRIM61, NOX4, OR9Q2, MAN2A1, DRC7, CTSS, R3HCC1, METTL27, ITGAX, P3H1, STAB1, ANGPTL3, GGT7, CXCL10, CLPP, SMARCB1, BTN1A1, BUB1B-PAK6, CEP72,
MYOM1, ST3GAL6, SH2D4B, LRRC49, ZFAND3, XDH, ACOT1, XK, BAAT, SHOC1, EFHD1, NUDT22, SLC52A1, CNPY1, NUF2, TCP11L2, EMID1, IL18RAP, COL22A1, NXF1, PRL, OR2A25, TMEM191B, SYTL1, PLXNA1,
G2E3, OASL, RRP12, PGAM4, KRTAP24-1, MPP3, PPP3R2, YIF1A, TREML2, ZPR1, LY96, MT1E, FNDC9, SENP5, OR10A3, PCDHB15, STARD7, ZNF280C, GABARAPL2, ARHGAP20, DCAF4L1, SLC34A1, SYCN, CX3CR1, HSD17B4,
CDH20, FTCD, RBM5, EPC2, CREBZF, SRPK2, OR1Q1, KRTAP19-4, SPZ1, TRPM6, LHCGR, RNF212B, STX18, GOLGA8R, GOLGA8O, GOLGA8K, SERPINB2, MUC15, SLC30A8, TRIM55, TSEN34, CSNK1E, FAM234A, WDR41, KCNJ2,
FGFBP1, PLBD2, VWC2L, EDEM1, RPS21, SPINK14, TRPC7, CAPN7, RTP5, ZNF75A, CRTAM, GABRA1, BEST3, SRRM5, OR4D1, NISCH, ATF4, DGUOK, SLAMF9, CSPG5, FMR1, DDI2, SHFL, TEDC1, SPATA31E1,
ZNF674, PTPRR, ABCC12, GSTO2, H2AC19, CCL18, VAPA, UTP11, APCS, SWT1, SPI1, TEX54, MB, BPIFB6, NTNG2, OR2D2, DNAAF19, CYSRT1, RBMS2, RALGAPA2, DMTF1, RMC1, EMB, ODF2, LYG2,
LOC112694756, TMEM14C, CLK4, XRCC5, PRPH2, GPR160, SLC25A19, ATP5PB, PPY, SUCLA2, ZNF852, PEX6, CCL14, ZPBP, LAIR1, SPICE1, TSHB, TRIT1, DEFB135, XBP1, OR1G1, TSNAX-DT, TAS2R39, GK2, SEC23A,
RAB37, STON1-GTF2A1L, SORBS3, KRTAP20-3, CRISP1, ARHGEF7, IKZF3, NPIPA2, NXNL2, TTF2, PANX3, UBE2E3, CARD8, SMARCAL1, LRTM3, ADH5, GAS2L1, DDX10, SYNE4, SCN2A, MUTYH, CRCP, LHFPL1, TCL1B, DEFB106B,
ZNF100, AASDH, LY9, OR10K1, POLR1H, IFNL2, EPHA3, TCIM, PDSS2, RAMP2, GRIA2, GARIN1B, FBXW12, TNFAIP1, IBSP, ASIC3, CCND3, UGGT2, ACSM2B, RDH14, HS1BP3, TM7SF3, GBP7, PRMT9, SKAP2,
LINGO1, TMEM67, OR6A2, EIF2B3, ZBTB1, CELA3B, CELA3A, PTPMT1, OR52R1, EDNRB, BTBD10, OSBPL2, CBLIF, CD84, MESD, SGMS2, UQCRB, CLTC, KLF6, EGFR, WDR74, MCFD2, RNF148, SLC15A5, GCNT2,
GALNT6, IL6, USH2A, SERPINA4, SIGLEC7, GPATCH1, NIBAN2, SCAF11, CARD18, GOT1L1, RPS6KB2, INSIG1, SPINK5, TGFBRAP1, ELAC1, MPPE1, KLHL30, WFDC10B, M1AP, LRRC56, FCN2, DEFB127, SNPH, SLK, CACNB2,
ZC3H12B, DACT1, LMTK2, CLN3, ZC4H2, SMIM33, PTGDS, XCL1, OR5P3, C2CD3, TEX50, CPM, ADAMTS12, VEGFD, PLXDC1, POLR1A, ZNF160, OR7A10, CLEC4C, PTGES, DPP8, TGFB1I1, OR10J1, PRDM9, MOGS,
RBMXL2, SEC13, KLHDC7B, SPMIP8, SH2D4A, SPTA1, POP5, ETDB, SCLT1, KLF8, SNX18, GNPAT, FSAF1, NOC3L, SIRT4, MYL12B, ASF1B, BAZ2A, TRIM5, OR56A3, OR4N2, FKBPL, PROP1, NPY4R2, ABHD2,
SPAG6, CYP4F12, MSMB, OR3A1, IRAG1, TP53I3, UGT8, DNAH8, NUDT7, MIEF2, ZDHHC15, XRCC1, ZNF623, FAM114A2, MFAP3, CRHBP, SERPINA7, ADGRL2, DNTT, USP21, PUF60, LYZ, MTDH, FOXD1, GPR82,
PHF19, UPK3BL1, RPS21-DT, BDNF, CCDC134, HMGB4, ZNF493, CLEC4F, CXCL6, MFSD2A, ESYT1, ZC3H10, PSMA4, GOLGA8S, GOLGA8F, CDCA4, CRBN, LAMTOR5, RAX2, MAGEB16, RAB43, FBL, PTPN1, JCHAIN, CHD6,
FTL, GLTPD2, CCT4, COMMD1, BRIP1, TBC1D21, RNF144B, CXCR1, KRTAP5-11, SLC30A10, SLC20A2, NAV2, DEPDC1, LRRN4CL, TTPAL, TMEM62, RNASE8, GTF3C3, TEX13D, CLEC18C, CSE1L, SYSRN, POLA1, CPNE1, DUSP22,
ARL6IP1, TBX19, WFDC6, CRYBB2, COG6, LYSMD2, TMOD2, RTKN2, ATP6V0A2, INO80B, SCYGR8, SPDL1, MAGOHB, CASP8, MALSU1, TOX, CPSF4L, FRMD1, FAM234B, FILIP1, OAS3, LGMN, ZNF334, DTX3L, ZNF446,
ALDH3B1, APBA2, VN1R4, OR5A2, PINLYP, PCDHGA10, ZNF407, MATR3, SOX6, LMBR1L, EIF5A2, FAM241B, COPB1, LYZL1, RNF4, NOTUM, AFF1, HTR2C, FAM177B, PLCL2, OR4C46, LHFPL3, MROH5, SLC35G3, CAPZA2,
LBP, CCDC159, FAAH2, NCKAP1L, FAM9B, SEC16A, ABCC1, CLEC7A, NT5C, TREM1, TEFM, HEXA, RCOR3, GIMAP6, ZSCAN10, TMSB15C, GLMN, KANSL2, CENPN, NEIL3, HEMGN, ZNF280D, ID1, MFSD1, FCHO2,
CYP2C19, CYP2C9, TAAR8, COQ2, WBP4, USP37, RRP1B, XKR3, GOLT1A, NHS, ST6GALNAC3, TCEAL4, MUS81, MMP24, CFAP276, DGLUCY, TBL3, MDFI, HMG20B, MFAP3L, ASPHD2, ARHGAP29, BRINP2, NDUFS7, PIGBOS1,
AQR, MRPL38, MSH6, PCDH10, LSMEM1, APOA4, PI15, TMEM92, ALMS1, PPP1R27, DCUN1D1, MGST2, SDSL, GALT, PP2D1, TTK, IDNK, FCRLB, SPOPL, MAN2B2, DSCAM, SAXO6, TSLIG3A, SNORC, SLC25A18,
AAK1, FUNDC2, LCP2, MSS51, SAP30, OR52N1, ARL13A, USP2, FCGR2B, C1QTNF1, RBKS, MYL7, LARP7, GPD1, DET1, FGF5, ZNF814, QRFP, UPB1, SERPINB11, NME2, OR5K1, RRAS2, OR6C75, PODN,
WLS, OR5K4, POPDC2, ACMSD, ACSM4, TGIF2LY, TGIF2LX, NR4A1, ZNF737, OR1L6, SAMD9, TCP11X2, RALGPS2, DDHD1, OR4C45, RGS9BP, PRICKLE1, TRIM51, LCE2D, IGHMBP2, MOCS2, EQTN, PNPLA8, RMI1, PIGK,
CTSV, COQ4, AQP8, TRUB2, NPFFR2, MRPS35, OR51G1, FBXW8, LTBP1, CDH10, DPEP2NB, FZD6, NBPF19, OR2A12, HLA-DRB3, CACNG2, C4BPB, INHBC, PLIN4, WASF2, TBCB, DCXR, DYNC2LI1, MEX3C, MAPK4,
MYRFL, KNL1, DAPK1, SLC39A3, APOC2, OR4A5, UGT1A10, ERGIC1, GIT1, RXFP2, SYVN1, EIF4H, SLCO2B1, FDFT1, TRIR, SRBD1, TDRD7, AUH, CLCNKB, SLC30A3, B4GALT3, CREB5, ADPRHL1, TRMT61A, VIRMA,
ZKSCAN8, LY75-CD302, LGALS16, BRF2, CEACAM6, SH3BP1, SNX29, VWA5A, NPIPB2, GP5, ZC2HC1C, GPR19, OGFOD3, RNF144A, HEXD, DHDH, CAPZB, MPP2, KRTAP10-12, TMEM126B, GPSM3, NDUFAF5, WNT5B, SPACA3, RANGRF,
STRA8, PCDHA6, AQP5, AP1M1, CITED1, BRSK1, MUC20, GSTT4, HAX1, TPD52L3, OR1I1, ZNF254, PYROXD1, ATXN7L3, OR8G3, IL4R, DEFB113, DNAJC5G, OR13C5, CCDC60, HSD17B7, MIPEP, DDX11, CH25H, CCNL1,
MAN2B1, WDR83, KRTAP13-2, HBZ, WNK2, ZNF181, MTMR7, WDR36, FMC1-LUC7L2, GRPEL2, ZSCAN20, OOEP, DDX43, DDX50, CD3E, SLFN11, PLAAT5, OR8S1, BDKRB2, PBK, KRTAP12-1, PSEN2, JRKL, ANTXR2, ARRDC3,
RPS6KB1, TUBD1, IFNG, DUSP28, SST, SPTLC3, OLAH, PAMR1, DNMT3L, UBE2D1, TVP23C-CDRT4, MGRN1, IL26, SKIDA1, CYP2S1, RHD, KDM3B, TSPAN32, ALKBH8, KLKB1, APOL2, MSH2, TEX53, STRIT1, DCAF4,
GPR137C, TPCN2
